# Transcription elongation factor A-like/Brain expressed X-linked-like

Organism: Homo sapiens
Source: Harmonizome dataset InterPro Predicted Protein Domain Annotations
Set type: protein domain
Association: protein-protein domain associations by sequence similarity to domain signatures
Measurement: association by computational motif search

Genes (13):
TCEAL7, TCEAL1, BEX3, BEX2, BEX5, BEX4, TCEAL9, TCEAL8, BEX1, TCEAL2, TCEAL3, TCEAL5, TCEAL4

Link: https://www.ebi.ac.uk/interpro/entry/IPR021156
